# female breast carcinoma

Organism: Rattus norvegicus
Source: Alliance of Genome Resources disease annotations
Evidence codes: IEA electronic annotation

A breast carcinoma that is manifested in the female breast.

Associated genes (1):
- Fgfr2 (fibroblast growth factor receptor 2): implicated via orthology, IEA based on FGFR2 (Hsa)

Identifier: DOID:7843
Synonyms: carcinoma of female breast; mammary carcinoma of female breast
Parent terms: is a female breast cancer; is a breast carcinoma
